Phenotype: abnormal renal phosphate reabsorption
Species: Rattus norvegicus
Database: Rat Genome Database, Mammalian Phenotype annotations
Description: any anomaly in the process by which phosphate (salt or ester of phosphoric acid) is transported out of the renal tubules back into the bloodstream
Identifier: MP:0010110
Synonyms: abnormal kidney phosphate reabsorption; abnormal phosphate reuptake
Parent terms: is a abnormal ion homeostasis; is a abnormal renal reabsorption

Genes whose perturbation gives this phenotype (1):
- Ctns (cystinosin, lysosomal cystine transporter): PMID:35695380
